abnormality of mitochondrial metabolism
Homo sapiens, Harmonizome dataset HPO Gene-Disease Associations

A functional anomaly of mitochondria. (Human Phenotype Ontology, HP_0003287)

Link: http://compbio.charite.de/hpoweb/showterm?id=HP:0003287
Set type: phenotype
Association: gene-phenotype associations by mapping disease genes to disease phenotypes
Measurement: association by data aggregation

Genes (73):
NFU1 ATP5F1E FBXL4 NDUFB9 EARS2 ETFB ACADM MT-TH PDP1 CYBA TSFM NDUFV2 AGK MT-TQ BOLA3 MT-CO3 MT-ND5 TRMU TK2 AK2 ISCU SLC3A1 MT-TS2 NDUFB3 NUBPL
ACADVL NDUFS1 PDHX ATPAF2 HMGCL NDUFA11 SDHA MT-TS1 NDUFV1 MT-TL1 SDHAF1 MT-TW NDUFS4 NDUFAF2 NDUFS2 DGUOK ETFDH CAMKMT CPT2 MT-CO2 NDUFS6 HADHA FXN MT-TF NDUFAF4
CTNS NDUFS3 NDUFAF3 NDUFAF1 NDUFA1 MT-CO1 GFER PPM1B SERAC1 TMEM70 PREPL ETFA PDHA1 MT-ND4 ACAD8 CYBB NDUFAF5 MT-ND1 MT-ND6 DNAJC19 SUCLA2 POLG FOXRED1
